rect_VR
Caenorhabditis elegans, Alliance of Genome Resources curated wild-type expression

Rectal epithelial cells, adjacent to intestino-rectal valve, have microvilli

Identifier: WBbt:0004776
Parent terms: is a rectal gland cell

Genes expressed here (10):
- egl-26 (Egg-laying defective protein 26): (Nematoda Life Stage, in situ reporter) PMID:11784109
- nac-2 (Sodium-dependent high-affinity dicarboxylate transporter 2): (Nematoda Life Stage, in situ reporter) PMID:14512020
- act-5 (Actin): (Nematoda Life Stage, in situ reporter) PMID:15872090
- pdf-2 (Pigment dispersing factor homolog pdf-2): (Nematoda Life Stage, in situ reporter) PMID:19686386
- elt-3 (Transcription factor elt-3): (Nematoda Life Stage, immunohistochemistry) PMID:10191044
- pnc-1 (nicotinamidase): (Nematoda Life Stage, in situ reporter) PMID:19820182
- ipla-1 (Intracellular phospholipase A1): (Nematoda Life Stage, immunohistochemistry) PMID:18497747
- pdf-1 (Pigment dispersing factor homolog pdf-1): (Nematoda Life Stage, in situ reporter) PMID:19686386
- ast-1 (Transcription factor ast-1): (Nematoda Life Stage, in situ reporter) PMID:16584723
- grd-1 (Ground-like domain-containing protein): (Nematoda Life Stage, in situ reporter) PMID:10523520
